Organism: Homo sapiens
Source: Enrichr library CellMarker 2024
Set type: marker genes of a cell type
Resource: http://bio-bigdata.hrbmu.edu.cn/CellMarker/

Genes (11):
CD34, CD38, CD5, CD7, CD8A, IL7R, MME, NKG7, PRF1, SELP, TNF

Set: Cytotoxic T Cell Undefined Human
